Organism: Rattus norvegicus
Source: miEAA, miRWalk GO mature

microRNAs (9):
rno-miR-499-5p, rno-miR-383-5p, rno-miR-338-3p, rno-miR-124-3p, rno-miR-1-3p, rno-miR-30a-5p, rno-miR-30c-5p, rno-miR-190a-5p, rno-let-7d-5p

microRNA set: GO0071333 cellular response to glucose stimulus
